Transcription factor: SP2 (Sp2 transcription factor)
Species: Homo sapiens
Database: ChEA3 tissue library, colon
Content: genes co-expressed with the factor in samples of this tissue

Co-expressed genes (300):
MARK2, MED29, DEDD, SLC38A12, SIK3, ZSWIM4, SRPRA, OCEL1, SIGIRR, PLA2G10, TMEM11, ATP6V1G1, BOLA2B, ARV1, HSD17B10, AGK, RP11-599B13.6, RRAS, SPDEF, IGHMBP2, TMEM238L, MAIP1, MEF2D, NOG, RP11-1021N1.1,
ACOX3, HGH1, ABI3, RABAC1, TIMM10B, DPP3, VRK3, CASP9, IL2RG, RWDD3, VPS37B, CKLF, BLNK, UNK, PMS2P7, SPTSSA, CD58, RNF181, GPR108, MGST2, ATP5PO, POLD4, SMIM22, RP5-862P8.3, PTPN23,
CIB1, U2AF1, PRRT3, PRR34, TLDC2, PRMT7, POLE4, SPIN2B, TPM3P1, AGTRAP, PDCL, KRTCAP2, DHRS7B, SPSB1, IL32, MPC1, RAB19, DELE1, LPAR5, BCL2L2-PABPN1, PTGER2, TYROBP, HIC1, ERICH1, GAPDHP2,
FDX1, TM9SF1, SUPT5H, C11orf24, EFNA4, IKBKB, COMMD5, TUBAL3, RBM42, TTC7A, NCSTN, SLC25A38, IKBKG, AIF1, RAB11B, TMEM126A, DHRSX, MDK, C1QTNF12, TMPRSS4, PLSCR1, FAM120AOS, DEGS2, LEMD3, NDUFB2,
SMPDL3A, NCBP2AS2, TMEM131L, MRPS6, ATG5, GEMIN7, SDR39U1, ATP6V1F, MED30, ACBD3, UQCR10, WDR48, POLR3GL, CHMP2B, SLC66A3, PIP4P2, LPCAT4, RCE1, BOLA2, TECR, FAM117A, CDA, C5orf15, CRBN, THAP7,
TNFSF10, LHPP, RBM45, IMP3, BCKDHA, METTL25, MANBAL, COX17, PABPN1, IGKV1-12, GGT6, OCIAD2, DHRS7, PCSK1N, ACAA2, MED31, ATP5MG, FRMD1, HMGN3, TMED9, CXCR3, LMBRD1, WDR20, SLC25A20, NOXO1,
MED10, CLVS1, TAB1, LSM2, LTC4S, DPAGT1, TMEM185A, TMA16, RBKS, NUDT8, VAMP8, TSPO, ING2, NDRG2, NCK1, SENP8, C11orf52, KIAA0513, RPL36AL, IL9R, ARF1, SLC52A3, CREB3L4, FAAH, GAPDHP40,
GABARAP, SLC26A6, C19orf25, HSD17B1, RP5-878I13.1, ALG3, SERPINB8, SMUG1, CIAPIN1, PMS2P4, RNF121, TMEM42, XXBAC-BPG181M17.5, UBALD2, CCDC107, CIDECP1, P2RY6, EPDR1, ELMO3, NDUFC1, LAMTOR1, CH17-270A2.2, SOX30, CSTF1, DYNLT2B,
TSPAN7, TMX2-CTNND1, LRRC47, GDPD2, IL15RA, POLR2L, ANXA2P2, GIMAP1, TFF3, ZDHHC13, MON1B, RPS15AP6, FMOD, IL10RB, TZMP1, ZXDA, COX16, FCER1G, GAPDHP63, HCG4P7, CDK2AP2, IGKV1-33, CTSA, TANGO2, ELOB,
MTCO1P15, CNPPD1, PPIC, CCL8, COMMD3-BMI1, TCIRG1, ABCC6P1, HEATR3, SNAP23P1, TMEM53, BLVRB, PRIMPOL, PIGG, HINT2, IFI27L2, SH3BP1, TMEM92, MYL12B, RP11-16L9.1, HMGN5, TMEM25, MAP10, MESD, CLYBL, PNPLA7,
P2RY10, RABL3, RNASEL, DECR2, NDUFB4P1, CAPZB, HCG4B, FA2H, IL31RA, HLA-F, COX7A2, CYP39A1, PIGBOS1, ZBTB49, SCAMP3, LRPAP1, CNGA1, ZNF580, ZNF771, CNFN, SHPK, KRT84, PCDH19, BTD, MICOS13,
NRSN2, SLC25A5, WFDC2, ANKRD39, R3HCC1L, CNKSR1, TREX1, SELENOS, DCTPP1, SPATC1L, KRT8P34, LXN, RAB7B, FAM174C, CDK9, TEFM, SPRYD7, TAPBPL, RPP25, C15orf61, ASCC2, BRMS1, RNLS, CDC123, AC096664.1
